# MP_ABNORMAL_BRONCHUS_MORPHOLOGY

Organism: Mus musculus
Source: MSigDB 2026.2.Mm, Mammalian Phenotype Ontology

any structural anomaly of the upper conducting airways of the lung; these airways arise from the terminus of the trachea

Members (32):
Lamc1 Adamtsl2 Egfr Fgf10 Thbs1 Mycn Errfi1 Pam Shh Nkx2-1 Med1 Hoxa5 Cftr Fgf23 Sox11 Tcf21 Nkx2-9 Itga3 Lefty1 Il4ra Hgsnat Mgp Kras Gpr4 Traf4
Ano1 Acvr2b Mtap Sftpc Ank3 Notum Robo1

Exact source: MP:0002264
